Organism: Homo sapiens
Source: miEAA, NPInter mature

microRNAs (4):
hsa-miR-212-5p, hsa-miR-494-3p, hsa-miR-132-3p, hsa-miR-144-3p

microRNA set: NONHSAG004897
